Transcription factor: TEAD4 (TEA domain transcription factor 4)
Species: Homo sapiens
Database: ChEA3 tissue library, muscle
Content: genes co-expressed with the factor in samples of this tissue

Co-expressed genes (300):
BIN1 TPM2 CACNB1 PACS2 SIRT2 EHBP1L1 SRPK3 CHRNB1 CYB5R1 RAPGEF1 DYSF SGCA MYL11 PPP2R3B PRKAG3 C19orf47 HSPB2 CAV3 MAPRE3 STK25 ZBTB18 PEX5 SH2B2 ZNRF1 FNDC5
STAC3 PROB1 GYS1 CARNS1 CACNG1 NEURL1 COBL PCBP4 MEF2D NEIL2 SHISA4 NFE2L1 HSPB8 TSPAN7 P2RX6 RNF10 UCP2 TMCC2 MYADML2 NECAB3 DES DNAJB6 FBXW4 SCN4A EXOC3
TESK1 TNNT3 HIF1AN MAPK12 TNNC2 DBNDD1 CCDC9B RAPSN DOK7 MUSTN1 BTBD6 DUSP13B EEF1A2 KIF1C TADA2B PACSIN3 FOXO4 PDGFB CUEDC1 IPO13 MAPT KLHL30 KCNJ11 RAB40B ENO3
UBAC1 YWHAG RPUSD4 NOP9 ANK1 SMTNL2 INPP5K ASB10 CACNG6 UBE2D4 BLCAP JSRP1 TMEM38A GTF3A TSPAN33 MSRB1 TCAP ST3GAL3 LRRC14B TMEM108 ARHGEF10L HJV CAMK2B PLPP7 SEMA4D
PDE2A DNAJB5 TRIM54 ZBTB47 KCNJ12 DUSP26 USP2 FLII MACROD1 AKAP1 COX6A2 ILRUN RTN2 CAMK2A FRMPD1 SYNC AIMP2 TCEA3 VPS4A SEMA6C KCNS3 CNKSR1 TRAK1 CLUH APOBEC2
TUBA8 ACHE WIPF3 HSPB2-C11orf52 KCNA7 GAMT ULK3 VGLL2 SGCG LRRC20 JPH2 TUBA4A SETD3 GPKOW FXYD1 AVPR2 DIP2C ATG4D NGRN PPP1R3F DDO CCDC28B MYOZ3 PARVB HAGH
RBFOX1 IMPA2 STIM1 EIF2B5 SCN1B ZC3HC1 ARHGEF37 ANKRD23 ECHS1 DNAJA4 SBK1 SLC2A5 IFRD2 CAMSAP1 TMOD4 CHCHD10 ARX TMEM233 ORAI1 RP11-64B16.2 CAVIN4 CAND2 TBX1 DUSP29 DMTN
ASB16 THRA ITGA7 COQ8A ATP2B2 ARAF RGMA GRK2 SRL HRC P2RY2 PHKG1 PGAM2 MECR CBFA2T3 MAST2 TECR HTATSF1 HOXC10 TMEM94 DVL1 LMO1 SMTNL1 RXRA MYBPC2
NOL3 SYPL2 CACNA1S FHOD1 ZNF76 ADSS1 MAP6D1 GTPBP6 RNF220 LDHD TNNI2 IDH2 PEBP4 CNNM4 FBXO10 TEF ASB12 KBTBD12 S100A1 WI2-1896O14.1 FAM89B LSM14B CRYAB RNF123 RPL3L
DNASE1L1 TNNT1 KCNT1 SNRNP35 KRT31 TOM1 PERM1 BAG1 DCAF5 TMEM201 PADI2 TNNI1 FEM1A PPM1J ZNF592 USP19 CFAP46 WDR62 LBX1 MRPS16 MLLT6 MRPL38 SYNGR2 DCAF11 PDK2
MAP2K3 P2RX5 ATP2A1 PSEN2 SEC14L1 FITM1 AMIGO1 LMOD3 CASQ1 ART1 TTC9 SRRD UBL4A NT5C1A STYXL2 MIEF2 UBQLN4 GPRC5B DEXI ENSA TNK2 LTAP1 PIK3C2B DGKZ COQ9
GPD1 PLA2G4C ACADS NRDC TRAPPC9 OGDH PYGM CIROZ MAPKAPK3 DENND4B CLTB TTLL11 PGPEP1L AC007325.4 NUDCD3 TRIM72 ECSIT SLN HHATL RPP25L TMEM143 DHRS7C ACADVL GUCD1 RASA4B
